intermediate stratum of isBI
Mus musculus (genes given as human orthologs), Harmonizome dataset Allen Brain Atlas Adult Mouse Brain Tissue Gene Expression Profiles

Set type: tissue
Association: gene-tissue associations by differential expression of gene across tissues
Measurement: gene expression by in situ hybridization

High expression (345):
TEDDM1, PALS1, MBD5, GLTPD2, RIGI, PAQR5, PTGER2, KLHL18, BLOC1S6, GALNT4, SLC37A2, MOB3A, GLYCTK, MANSC4, PLCXD3, ASB1, ARMCX6, EXD1, BBS5, AGTR2, USPL1, PAFAH1B3, WDR75, HPF1, TSHR,
RPUSD4, BCL2, COLGALT2, SLC10A2, SELE, CHIC2, CCDC89, SEC24A, SLC23A3, GRK4, RRAGA, MMP23B, MOS, KIF3A, MRPL22, NOPCHAP1, CLPTM1L, PCDHB5, ZNF384, DBX1, TEX35, CYP2F1, BLOC1S5, GML, FAM169A,
TEKTL1, CAMP, SLC46A2, LRRC69, NANOS3, RIDA, NLRP6, SLC9B2, EFCAB11, CD3G, RBPJ, CAND1, DNAJA3, DNAJC9, GPR20, EEF1A1, CSRP3, PMS1, CLRN3, MIF, ARMC6, SORD, RPL12, MYOF, IFNG,
LIX1, LMLN, TRMO, PGGHG, SCIN, NDUFAF2, FOXA1, LARP4, FTH1, DDX3X, PCDH9, CRBN, KRT4, ANXA10, SPEM1, DDX56, TRIM7, PMEL, EEF1E1, SLC6A3, CEP43, CCDC158, GNPDA2, NR1I3, CDC6,
ERCC6L, PSMB9, SLC18A2, LAMTOR4, PDILT, SV2A, CHRNB3, TEFM, TMEM208, CNST, MCEMP1, HAUS2, SLC35G2, SPSB2, ADPRM, TMEM65, PTTG1, SLC40A1, ALDH1A1, EVA1C, HEXIM2, CYP2S1, EN1, TONSL, RAB3A,
NTSR1, SNRNP48, DNAJC1, CFAP95, BRCA2, SAT2, VHL, RAD1, PAX5, PRSS36, LLGL1, PIGL, ABRA, GTF3C6, SPN, MISO1, EPG5, MAPK8IP1, USP18, NBEAL2, TRAF3, CHCHD2, GUCY2C, CLEC5A, TTF2,
UTP14C, APOL2, TEKT4, PTCD2, PRDX2, CCDC18, LRRC61, TTC23L, G6PC3, CAPN15, WDR25, STAT2, TMPRSS12, CDCP1, TNKS, ZCWPW2, COXFA4L3, PHKG2, XPO4, SLC7A13, IL17D, KCNS3, NPAS1, IGSF23, ZNF169,
ICE2, ARHGEF11, SPRTN, CETN1, FOXA2, PANX1, ZNF558, BBS4, LDAH, VIPR2, ZNF665, KCND3, NEB, TMC1, SLC4A9, CASP9, CAND2, AFG2A, ENO3, MIX23, ZCRB1, TMTC3, PPARGC1A, SLC39A4, ATG16L1,
TAF4, KANK4, TEX38, MRGBP, ATG4B, COQ5, ALDH5A1, IL27RA, IARS2, COPS5, CACTIN, KLHL29, PAN2, NECAP1, MICOS10, PRKDC, ANKRD34B, S100A9, TXNRD1, NUDT18, CCDC51, CCDC93, BCL2L1, TMEM154, POGLUT2,
WASF3, RIPK3, GALC, DNAAF2, PODNL1, IGSF10, TIMM10, AZIN2, METTL16, LRRC3B, TFAP2D, TAOK3, PEX13, COPZ2, SUSD1, PITRM1, FYTTD1, NAPSA, HSPA9, MID1, INSC, ACP1, RLIM, ABCG8, MTOR,
GLB1, ERAP1, ATRAID, MKRN3, SYCE2, RHOF, PCDHB16, PPARA, SLC30A5, TAGLN3, ALDH1L1, SLC10A4, IFFO2, ZNF395, CXCL2, TDRP, KLHL9, FRMD8, CD300LG, FSIP2, PRKRA, CRYBG2, UQCRFS1, ATP5MJ, PJVK,
EHF, DCAF11, WARS2, NT5E, DPM2, STAT6, BPNT1, RRAGC, ZNF551, SEPTIN3, PARM1, AMTN, SHD, PLIN3, THADA, LRRCC1, DNAI1, HDAC9, RIN3, CCDC63, TIMCC, SLC6A15, CD48, DLX4, CALR3,
C9orf72, CHAF1A, ZNF707, ASPA, ELAVL2, MYL2, HYAL2, SHKBP1, INVS, NDUFAB1, ASB14, DDX11, ATAD2B, CTPS2, SPDEF, PPP1CB, TUBA3E, UBE2V2, DCP1B, NDUFA1, COASY, PYCR2, CRYGN, MS4A8, ZNF655,
CCDC124, SYNGR2, OARD1, PIGB, IL33R, PIGY, DNPEP, ZBTB34, GSDME, MYOM2, TVP23A, MOBP, DDC, ARL6IP1, DNLZ, OMD, LRRC24, OGDHL, PTK6, SLC39A13

Low expression (277):
SERPINB9, MZF1, INSRR, COX7A1, CTDSP1, MNMIP1, SLC46A1, HK3, DPEP1, FNDC3B, SSMEM1, HOXB3, MRC2, AXIN2, KMO, SLC66A1, SH3TC1, ARID5A, RELN, PP2D1, HS1BP3, MYBPC2, CFAP96, CNOT4, FRMD6,
FBXO6, SPIC, MAFB, SLC16A7, MYH3, PLPPR1, OR1D2, TCEANC, ZIC1, DCTPP1, B3GNT2, CENPI, TXNDC2, SP7, IL2RB, DRC5, SLC68A1, MMP2, MAML3, FOXO1, LPAR5, COL8A2, GBP5, C6orf15, TTR,
MMP25, STON1, NECAP2, ALKBH1, SUSD6, ANKDD1B, SLC46A3, EIF4EBP1, CFAP44, RAB3D, PIWIL4, SKA1, ADH1C, MORN5, GRAP, FAM110D, PRR23A, C8orf74, PLA2G2D, RNF169, ELK3, NMU, MYOZ1, CLDN10, SULT1B1,
DCPH1, PARP9, ADAMTS20, SDC4, PCDHGB2, CPLX4, PLEK, CNOT8, STOML3, SLC30A1, PIK3R1, TTC16, PIEZO2, SSC4D, BCL2L11, SNRNP200, PCDHGA6, LRRC30, UGT2B10, SPTLC3, SSTR5, PIP5K1B, RDH5, CA5B, MAGT1,
QRFP, GKN2, PFKFB4, CCNG1, PTH, SYCP1, TM4SF4, UGT2B7, PLEKHF1, B3GNT3, PLSCR4, HYAL3, DDX3Y, IRF5, CD177, TP73, SLC22A6, TICAM2, MUC13, PXK, ESPNL, IL18, HLF, EGFR, SLC4A1,
PCDHGA1, PNP, CD28, ITGB3BP, GSTM5, CFAP141, HOXC12, FKBP5, SHBG, HEATR6, DYRK1B, REM2, FLI1, RSPO2, CPPED1, TNRC18, EIF4EBP2, MTR, MCM6, ACP3, ZNF608, MYL12B, CRYM, GLG1, HES5,
KRT39, PDZRN3, TGFB1I1, UQCC6, MMP28, YAE1, PRKCD, CCDC121, NXNL2, SKAP1, C5AR1, ZNF148, TRPM8, KLK10, VASH1, LIMA1, P2RX2, CDKN2AIP, NLRP2, RAD54B, COL4A3, KRT24, RNF2, ZBTB22, SOCS6,
SACK1A, MCOLN3, ANKRD13C, MSTN, F10, CATSPER1, LCN8, L3MBTL3, CFAP54, ARHGAP31, PTPN4, CA13, MTHFS, UBQLN3, SH2D1A, S100A13, ADAMTS8, GCFC2, CAPG, AP5B1, GPR15, SLURP1, MAP3K21, ADAT2, FBXO47,
CRISPLD1, FOXR1, OR51A7, CALHM4, HIGD1C, SYNPO2L, MEIOB, PPP1R14D, MEFV, CLDN19, TMEM100, MUC15, SERPINA10, CDT1, HOXA3, SLC39A8, FMN1, ZNF496, CENPE, SPAG8, ISLR, GALR3, PSMD8, CD36, VEGFC,
EFHC1, CDX2, PHEX, ATP10B, KCNU1, CACFD1, TEX55, HIPK3, KDM8, MAJIN, HOXD13, TMEM202, ANTXR2, EXPH5, POP1, KCNIP2, TMED6, BAG4, ZNF22, UCMA, DHTKD1, TREX2, ARPP21, MDFIC, SPMIP8,
USP28, IQCF5, CD84, PPIL6, UGGT2, C19orf67, OBP2B, FADD, ZNF438, DDX6, RCC1, KIF11, DHX33, PLEC, EYA1, CA12, OR2T1, BRPF3, GLDC, KIF4A, HIC1, OPRD1, FRZB, THAP2, COG4,
AQP2, LUM
